Organism: Mus musculus
Source: Gene Ontology annotations
Aspect: molecular function
Evidence codes: ISS sequence or structural similarity

Genes annotated directly (1):
- Slc16a6 (solute carrier family 16 (monocarboxylic acid transporters), member 6): enables, ISS

Further genes annotated to more specific terms (4):
- Slc36a1 (solute carrier family 36 (proton/amino acid symporter), member 1)
- Slc6a11 (solute carrier family 6 (neurotransmitter transporter, GABA), member 11)
- Slc6a13 (solute carrier family 6 (neurotransmitter transporter, GABA), member 13)
- Slc6a6

GO term: taurine transmembrane transporter activity
Enables the transfer of taurine from one side of a membrane to the other. Taurine (2-aminoethanesulfonic acid) is a sulphur-containing amino acid derivative which is important in the metabolism of fats.
Identifier: GO:0005368
Parent terms: is a sulfur compound transmembrane transporter activity
Child terms with annotated genes: taurine:sodium symporter activity (3); ABC-type taurine transporter transporter activity (1)
